Organism: Mus musculus
Source: miEAA, miRWalk GO mature

microRNAs (12):
- mmu-miR-451a
- mmu-miR-7b-5p
- mmu-miR-24-3p
- mmu-miR-541-5p
- mmu-miR-362-5p
- mmu-miR-340-5p
- mmu-miR-181a-5p
- mmu-miR-297a-5p
- mmu-miR-30e-5p
- mmu-miR-324-3p
- mmu-miR-15a-5p
- mmu-miR-223-3p

microRNA set: GO0043009 chordate embryonic development
